Organism: Gallus gallus
Source: miRDB v6.0
Method: targets predicted by MirTarget, scored from 50 to 100; a score above 80 is most likely real

Predicted targets, score 80 to 90 (37):
ACY1, APAF1, ARFGAP3, CGAS, COLCA2, CPQ, CYFIP1, EDAR, FAM60A, FRG1BP, GALNT1, GPR149, IKZF1, KCNS3, LCMT1, LIN9, MAMLD1, MTMR8, PCNX4, PLCXD1, RAB7A, RHBDD1, SEC24C, SLC19A3, SRGAP2,
STEAP2, STMP1, STXBP6, TDRP, TFAP2B, TGFBR2, TGFBR2L, TRIM42, TSPAN14, USP15, WDR33, ZNF148

Predicted targets, score 90 to 100 (17):
- WSCD1 (WSC domain containing 1)
- UBE2T (ubiquitin conjugating enzyme E2 T)
- FHIP2A (FHF complex subunit HOOK interacting protein 2A)
- FBXO3 (F-box protein 3)
- ALS2 (alsin Rho guanine nucleotide exchange factor ALS2)
- ERICH3 (glutamate rich 3)
- FBXO30 (F-box protein 30)
- TMC7 (transmembrane channel like 7)
- XIRP1 (xin actin binding repeat containing 1)
- PDIA6 (protein disulfide isomerase family A member 6)
- PMM2 (phosphomannomutase 2)
- ARFIP2 (ADP ribosylation factor interacting protein 2)
- LRP12 (LDL receptor related protein 12)
- SHANK2 (SH3 and multiple ankyrin repeat domains 2)
- ATP10B (ATPase phospholipid transporting 10B (putative))
- COL19A1 (collagen type XIX alpha 1 chain)
- RALGPS2 (Ral GEF with PH domain and SH3 binding motif 2)

Transcript models since retired from RefSeq, score 80 or more (51):
- XM_015290461
- XM_015280453
- XM_004940450
- XM_015299064
- XM_015288003
- XM_015286885
- XM_015292853
- XM_015290471
- XM_015275266
- XM_015284293
- XM_015282274
- XM_003642718
- XM_015282276
- XM_015282979
- XM_015286883
- XM_015282273
- XM_015274166
- XM_003642717
- XM_426211
- XM_015274162
- XM_015277863
- XM_015286887
- XM_015284294
- XM_015282270
- XM_015289453
- XM_015291979
- XM_015282275
- XM_419230
- XM_004946512
- XM_015291977
- XM_015285073
- XM_015286890
- XM_015283984
- XM_015275265
- XM_015286886
- XM_015286888
- XM_015287913
- XM_004935581
- XM_015289967
- XM_015287963
- XM_015277292
- XM_015282271
- XM_015291648
- XM_015297072
- XM_004942659
- XM_015286882
- XM_015284303
- XM_015291646
- XM_015281968
- XM_015282277
- XM_015284806

microRNA: gga-miR-6560-3p
